microRNA set: cholesterol transport
Species: Homo sapiens
Database: miEAA, miRPathDB GO Biological process mature

microRNAs (7):
hsa-miR-126-3p hsa-miR-206 hsa-miR-1249-3p hsa-miR-9-5p hsa-miR-6789-5p hsa-miR-199a-5p hsa-miR-138-5p
